primary ovarian insufficiency
Homo sapiens, Alliance of Genome Resources disease annotations

An ovarian disease where ovaries do not produce estrogen despite high levels of circulating gonadotropins in women under 40.

Identifier: DOID:5426
Synonyms: gonadotropin resistant ovary syndrome; INHERITED PRIMARY OVARIAN FAILURE; POF; premature ovarian failure; premature ovarian insufficiency; resistant ovary syndrome
Parent terms: is a Primary Ovarian Failure
Child terms with annotated genes: primary ovarian insufficiency 1 (1); primary ovarian insufficiency 2A (1); primary ovarian insufficiency 2B (1); primary ovarian insufficiency 3 (1); primary ovarian insufficiency 5 (1); primary ovarian insufficiency 6 (1); primary ovarian insufficiency 7 (1); primary ovarian insufficiency 8 (1); primary ovarian insufficiency 9 (1); primary ovarian insufficiency 10 (1); primary ovarian insufficiency 11 (1); primary ovarian insufficiency 12 (1); primary ovarian insufficiency 13 (1); primary ovarian insufficiency 14 (1); primary ovarian insufficiency 15 (1); primary ovarian insufficiency 16 (1); primary ovarian insufficiency 17 (1); primary ovarian insufficiency 18 (1); primary ovarian insufficiency 19 (1)
Evidence codes: IAGP association of genotype and phenotype; IEA electronic annotation

Associated genes (63):
- ABCC4 (ATP binding cassette subfamily C member 4 (PEL blood group)): implicated via orthology, IEA based on Cftr (Dme)
- BBS9 (Bardet-Biedl syndrome 9): implicated, IAGP PMID:18349106
- BMP15 (bone morphogenetic protein 15): implicated, IAGP PMID:16508750
- CTBP1 (C-terminal binding protein 1): implicated via orthology, IEA based on CtBP (Dme)
- CTBP2 (C-terminal binding protein 2): implicated via orthology, IEA based on CtBP (Dme)
- DIAPH2 (diaphanous related formin 2): implicated, IAGP PMID:9070928
- DIS3 (DIS3 exosome endoribonuclease and 3'-5' exoribonuclease): implicated via orthology, IEA based on DIS3 (Sce), Dis3 (Dme)
- DMRTC2 (DMRT like family C2): implicated via orthology, IEA based on dmrt93B (Dme)
- EXO1 (exonuclease 1): implicated via orthology, IEA based on EXO1 (Sce)
- EXOSC10 (exosome component 10): implicated via orthology, IEA based on Exosc10 (Mmu)
- FANCA (FA complementation group A): implicated, IAGP PMID:24045675
- FANCF (FA complementation group F): implicated via orthology, IEA based on Fancf (Mmu)
- HELQ (helicase, POLQ like): implicated via orthology, IEA based on Helq (Mmu)
- KMT2D (lysine methyltransferase 2D): implicated via orthology, IEA based on trr (Dme)
- MLH1 (mutL homolog 1): implicated via orthology, IEA based on MLH1 (Sce)
- MOV10L1 (Mov10 like RNA helicase 1): implicated via orthology, IEA based on armi (Dme)
- MRPL50 (mitochondrial ribosomal protein L50): implicated via orthology, IEA based on mRpL50 (Dme)
- MRPS22 (mitochondrial ribosomal protein S22): implicated via orthology, IEA based on mRpS22 (Dme)
- MSH2 (mutS homolog 2): implicated via orthology, IEA based on MSH2 (Sce)
- MSH5 (mutS homolog 5): implicated via orthology, IEA based on MSH5 (Sce)
- MSH6 (mutS homolog 6): implicated via orthology, IEA based on MSH6 (Sce)
- MTCH1 (mitochondrial carrier 1): implicated via orthology, IEA based on Mtch (Dme)
- MTCH2 (mitochondrial carrier 2): implicated via orthology, IEA based on Mtch (Dme)
- NPM2 (nucleophosmin/nucleoplasmin 2): implicated via orthology, IEA based on Nlp (Dme)
- NPM3 (nucleophosmin/nucleoplasmin 3): implicated via orthology, IEA based on Nlp (Dme)
- PIWIL1 (piwi like RNA-mediated gene silencing 1): implicated via orthology, IEA based on piwi (Dme)
- PIWIL3 (piwi like RNA-mediated gene silencing 3): implicated via orthology, IEA based on piwi (Dme)
- PIWIL4 (piwi like RNA-mediated gene silencing 4): implicated via orthology, IEA based on piwi (Dme)
- POLG (DNA polymerase gamma, catalytic subunit): implicated, IAGP PMID:16595552
- POLR3H (RNA polymerase III subunit H): implicated via orthology, IEA based on Polr3h (Mmu)
- RAD51 (RAD51 recombinase): implicated via orthology, IEA based on RAD51 (Sce)
- RNF111 (ring finger protein 111): implicated via orthology, IEA based on Rnf111 (Mmu)
- USP17L1 (ubiquitin specific peptidase 17 like family member 1): implicated via orthology, IEA based on scny (Dme)
- USP17L10 (ubiquitin specific peptidase 17 like family member 10): implicated via orthology, IEA based on scny (Dme)
- USP17L11 (ubiquitin specific peptidase 17 like family member 11): implicated via orthology, IEA based on scny (Dme)
- USP17L12 (ubiquitin specific peptidase 17 like family member 12): implicated via orthology, IEA based on scny (Dme)
- USP17L13 (ubiquitin specific peptidase 17 like family member 13): implicated via orthology, IEA based on scny (Dme)
- USP17L15 (ubiquitin specific peptidase 17 like family member 15): implicated via orthology, IEA based on scny (Dme)
- USP17L17 (ubiquitin specific peptidase 17 like family member 17): implicated via orthology, IEA based on scny (Dme)
- USP17L18 (ubiquitin specific peptidase 17 like family member 18): implicated via orthology, IEA based on scny (Dme)
- USP17L19 (ubiquitin specific peptidase 17 like family member 19): implicated via orthology, IEA based on scny (Dme)
- USP17L2 (ubiquitin specific peptidase 17 like family member 2): implicated via orthology, IEA based on scny (Dme)
- USP17L20 (ubiquitin specific peptidase 17 like family member 20): implicated via orthology, IEA based on scny (Dme)
- USP17L21 (ubiquitin specific peptidase 17 like family member 21): implicated via orthology, IEA based on scny (Dme)
- USP17L22 (ubiquitin specific peptidase 17 like family member 22): implicated via orthology, IEA based on scny (Dme)
- USP17L24 (ubiquitin specific peptidase 17 like family member 24): implicated via orthology, IEA based on scny (Dme)
- USP17L25 (ubiquitin specific peptidase 17 like family member 25): implicated via orthology, IEA based on scny (Dme)
- USP17L26 (ubiquitin specific peptidase 17 like family member 26): implicated via orthology, IEA based on scny (Dme)
- USP17L27 (ubiquitin specific peptidase 17 like family member 27): implicated via orthology, IEA based on scny (Dme)
- USP17L28 (ubiquitin specific peptidase 17 like family member 28): implicated via orthology, IEA based on scny (Dme)
- USP17L29 (ubiquitin specific peptidase 17 like family member 29): implicated via orthology, IEA based on scny (Dme)
- USP17L3 (ubiquitin specific peptidase 17 like family member 3): implicated via orthology, IEA based on scny (Dme)
- USP17L30 (ubiquitin specific peptidase 17 like family member 30): implicated via orthology, IEA based on scny (Dme)
- USP17L4 (ubiquitin specific peptidase 17 like family member 4): implicated via orthology, IEA based on scny (Dme)
- USP17L5 (ubiquitin specific peptidase 17 like family member 5): implicated via orthology, IEA based on scny (Dme)
- USP17L6P (ubiquitin specific peptidase 17 like family member 6, pseudogene): implicated via orthology, IEA based on scny (Dme)
- USP17L7 (ubiquitin specific peptidase 17 like family member 7): implicated via orthology, IEA based on scny (Dme)
- USP17L8 (ubiquitin specific peptidase 17 like family member 8): implicated via orthology, IEA based on scny (Dme)
- USP36 (ubiquitin specific peptidase 36): implicated via orthology, IEA based on scny (Dme)
- USP42 (ubiquitin specific peptidase 42): implicated via orthology, IEA based on scny (Dme)
- VCP (valosin containing protein): implicated via orthology, IEA based on TER94 (Dme)
- WDR33 (WD repeat domain 33): implicated via orthology, IEA based on Wdr33 (Dme)
- XPO5 (exportin 5): implicated, IAGP PMID:23549446

Associated genes: implicated, IAGP (7):
TP63 MGA MSH4 KASH5 SYCP2L SPATA22 MEIOB

Further genes annotated to more specific terms (17):
XRCC2, FMR1, FANCM, NOBOX, FIGLA, HFM1, POF1B, MCM8, GDF9, FOXL2, BNC1, STAG3, HSF2BP, SYCE1, C14orf39, NR5A1, ERCC6
